# GLYOXAL

Organism: Homo sapiens
Source: DSigDB
Evidence: PubChem bioassay activity

Targets (1):
- ESR1 (estrogen receptor 1): Potency 28.0854 uM
